Organism: Homo sapiens
Source: MSigDB 2026.2.Hs, Human Phenotype Ontology

Members (37):
ABCC6, ABCG5, ABCG8, ADAR, APOB, ENPP1, ERCC6, ERCC8, GALNT3, GATA5, GBA1, HGD, IFIH1, JAM2, LDLR, LDLRAP1, LSM11, MYORG, NAA60, NKX2-5, NOTCH1, NT5E, PCSK9, PDGFB, PDGFRB,
RNASEH2A, RNASEH2B, RNASEH2C, RNU7-1, ROBO4, SAMHD1, SLC20A2, SLC34A2, SMAD6, STAT1, TREX1, XPR1

Gene list: HP_VASCULAR_CALCIFICATION
Vascular calcification. Abnormal calcification of the vasculature. [https://orcid.org/0000-0002-0736-9199]
Exact source: HP:0004934
